# Elevated circulating sCD25 concentration

Organism: Homo sapiens
Source: Human Phenotype Ontology gene annotations

The concentration of sCD25 (= soluble CD25, = soluble interleukin-2 receptor alpha-chain, = soluble IL-2 receptor alpha) in the blood circulation is above the upper limit of normal.

Genes with this phenotype in their diseases (3):
- AK2 (adenylate kinase 2): reticular dysgenesis (OMIM:267500, 1/1)
- PSMB9 (proteasome 20S subunit beta 9): proteasome-associated autoinflammatory syndrome 6 (OMIM:620796, 1/1)
- RC3H1 (ring finger and CCCH-type domains 1): hemophagocytic lymphohistiocytosis, familial, 6 (OMIM:618998, 1/1)

Identifier: HP:0033833
Synonyms: Elevated circulating interleukin-2 receptor alpha-chain
Parent terms: is a Abnormal circulating protein concentration
